Relations of Homo sapiens PLEC in curated interaction databases, through Pathway Commons

PLEC interacts with AAK1 (IntAct/BioGRID) [PMID 27173435, 36736316]; ACP2 (IntAct/BioGRID) [PMID 30021884]; ACTB (HPRD) [PMID 16944923]; ACTC1 (IntAct/BioGRID/HPRD) [PMID 12136158, 30021884]; ACTG1 (HPRD) [PMID 9808630]; ACTN4 (HPRD) [PMID 16944923]; ACTR1A (IntAct/BioGRID) [PMID 30021884]; ADARB1 (BioGRID) [PMID 32433965]; ADH6 (IntAct/BioGRID) [PMID 30021884]; AGR2 (BioGRID) [PMID 30575818]; AHCTF1 (IntAct/BioGRID) [PMID 30021884]; AHCY (BioGRID) [PMID 35831314]; AHNAK (IntAct/BioGRID) [PMID 27173435]; AIFM1 (BioGRID) [PMID 35831314]; ANK3 (IntAct/BioGRID) [PMID 21223964]; ANKS4B (IntAct/BioGRID) [PMID 30021884]; ANLN (IntAct/BioGRID) [PMID 26496610, 31586073]; ANXA6 (HPRD) [PMID 16944923]; ARFGAP3 (IntAct/BioGRID) [PMID 27173435]; ARHGAP23 (BioGRID) [PMID 32203420]; ARHGAP42 (BioGRID) [PMID 32203420]; ARHGEF25 (IntAct/BioGRID) [PMID 32203420]; ARHGEF4 (BioGRID) [PMID 32203420]; ARMC12 (BioGRID) [PMID 30026490]; ASH1L (IntAct/BioGRID) [PMID 30021884].
PLEC interacts with ATG16L1 (BioGRID) [PMID 30196744]; ATOH1 (BioGRID) [PMID 27542412]; ATR (IntAct/BioGRID) [PMID 30021884]; ATXN2L (BioGRID) [PMID 35831314]; AURKB (BioGRID) [PMID 31586073]; AXDND1 (IntAct/BioGRID) [PMID 30021884]; BAG3 (BioGRID) [PMID 23824909]; BAG5 (BioGRID) [PMID 32850835]; BAP1 (BioGRID) [PMID 35446349]; BCL9 (BioGRID) [PMID 31073027]; BECN1 (IntAct) [PMID 22081109]; BICD2 (BioGRID) [PMID 28718761]; BMI1 (IntAct/BioGRID) [PMID 24457600, 34316702]; BMP2K (BioGRID) [PMID 36736316]; BRCA1 (BioGRID) [PMID 26831064]; BRCA2 (BioGRID) [PMID 19709076]; BRD4 (BioGRID) [PMID 32416067]; BTF3 (BioGRID) [PMID 33644029]; BUB1 (IntAct/BioGRID) [PMID 26496610]; C2CD3 (IntAct) [PMID 30021884]; C6orf141 (IntAct/BioGRID) [PMID 28514442, 33961781]; CALCOCO2 (BioGRID) [PMID 30309841]; CAPZA2 (IntAct/BioGRID) [PMID 26496610]; CASP8 (HPRD) [PMID 10891503]; CASQ2 (IntAct/BioGRID) [PMID 30021884].
PLEC interacts with CCAR2 (BioGRID) [PMID 22863883]; CCDC27 (IntAct/BioGRID) [PMID 30021884]; CCDC62 (IntAct/BioGRID) [PMID 30021884]; CCDC68 (IntAct/BioGRID) [PMID 26186194, 28514442, 33961781]; CCDC8 (BioGRID) [PMID 24711643]; CCDC88A (IntAct/BioGRID) [PMID 27173435]; CCND2 (BioGRID) [PMID 27371349]; CDC5L (IntAct/BioGRID) [PMID 20467437]; CDH1 (BioGRID) [PMID 25468996]; CDK1 (HPRD) [PMID 8626512]; CDK12 (IntAct/BioGRID) [PMID 30021884]; CDK2 (BioGRID) [PMID 21319273]; CDK9 (BioGRID) [PMID 22863883, 26209609]; CDKL2 (IntAct/BioGRID) [PMID 32707033]; CEP63 (IntAct) [PMID 35709258]; CERS2 (BioGRID) [PMID 33961781]; CFAP418 (IntAct) [PMID 36233334]; CFTR (IntAct/BioGRID) [PMID 26618866, 29924966, 36012204]; CHMP4B (BioGRID) [PMID 31586073]; CIT (BioGRID) [PMID 31586073]; CNPY3 (IntAct) [PMID 30021884]; COL17A1 (HPRD) [PMID 12482924]; CS (IntAct/BioGRID) [PMID 30021884]; CTBP1 (IntAct) [PMID 31041561]; CTSD (BioGRID) [PMID 35831314].
PLEC interacts with CTSZ (IntAct/BioGRID) [PMID 30021884]; CTTN (BioGRID) [PMID 35271311]; CTTNBP2 (IntAct/BioGRID) [PMID 30021884]; CUL3 (IntAct/BioGRID) [PMID 21145461, 35563538]; CUL7 (BioGRID) [PMID 24711643, 31343991]; CYLD (BioGRID) [PMID 27591049, 31067453]; DCPS (BioGRID) [PMID 29478914]; DDX17 (BioGRID) [PMID 26344197]; DDX19B (IntAct/BioGRID) [PMID 26186194, 28514442]; DDX39B (BioGRID) [PMID 35973989]; DDX6 (BioGRID) [PMID 35831314]; DEPDC1B (BioGRID) [PMID 32203420]; DIS3 (IntAct/BioGRID) [PMID 30021884]; DLST (IntAct/BioGRID) [PMID 29128334]; DNA2 (IntAct/BioGRID) [PMID 30021884]; DNAH3 (IntAct/BioGRID) [PMID 30021884]; DNAH5 (IntAct/BioGRID) [PMID 30021884]; DSCAM (IntAct) [PMID 35914814]; DUSP4 (IntAct/BioGRID) [PMID 31980649]; DVL2 (BioGRID) [PMID 34299191]; DVL3 (IntAct/BioGRID) [PMID 27173435]; DYNLT1 (BioGRID) [PMID 28718761]; ECT2 (BioGRID) [PMID 31586073]; ECT2L (BioGRID) [PMID 32203420]; EED (BioGRID) [PMID 24457600].
PLEC interacts with EEF1A1 (BioGRID) [PMID 35831314]; EEF1D (BioGRID) [PMID 33029523]; EFTUD2 (BioGRID) [PMID 28515276]; EGFR (HPRD) [PMID 12577067]; ESR1 (IntAct/BioGRID) [PMID 21182205]; ESR2 (IntAct/BioGRID) [PMID 21951318, 25604459]; ETS1 (BioGRID) [PMID 20842667]; EWSR1 (IntAct) [PMID 22240165]; EXO1 (IntAct/BioGRID) [PMID 30021884]; EYA4 (IntAct/BioGRID) [PMID 27173435]; EZH2 (BioGRID) [PMID 24457600, 36517590]; FAM24B (BioGRID) [PMID 33961781]; FANCD2 (BioGRID) [PMID 31180492]; FANCM (IntAct/BioGRID) [PMID 30021884]; FBXO32 (BioGRID) [PMID 33462405]; FBXO43 (BioGRID) [PMID 34645483]; FBXW7 (BioGRID) [PMID 33658012]; FES (IntAct/BioGRID) [PMID 32707033]; FGD4 (BioGRID) [PMID 32203420]; FGD5 (IntAct/BioGRID) [PMID 30021884, 33762435]; FGFR1 (IntAct/BioGRID) [PMID 31980649]; FILIP1L (IntAct/BioGRID) [PMID 30021884]; FLNA (IntAct/BioGRID/HPRD) [PMID 16944923, 26496610]; FLOT1 (BioGRID) [PMID 34079125]; FMNL1 (BioGRID) [PMID 23182705].
PLEC interacts with FN1 (BioGRID) [PMID 19738201]; FOLR1 (BioGRID) [PMID 34185411]; FOXK1 (BioGRID) [PMID 35831314]; FUS (IntAct) [PMID 22240165]; GABARAPL1 (IntAct) [PMID 20562859]; GALNT14 (IntAct/BioGRID) [PMID 30021884]; GAN (BioGRID) [PMID 26460568]; GBF1 (BioGRID) [PMID 22863883]; GBP6 (IntAct/BioGRID) [PMID 30021884]; GFOD1 (IntAct/BioGRID) [PMID 26186194, 28514442, 33961781]; GLDC (BioGRID) [PMID 34244482]; GNAI2 (BioGRID) [PMID 22939629]; GOT1 (BioGRID) [PMID 33961781]; GPC1 (BioGRID) [PMID 27576135]; GPR161 (IntAct/BioGRID) [PMID 30021884]; GPR37L1 (IntAct/BioGRID) [PMID 30021884]; GRB2 (IntAct/BioGRID/HPRD) [PMID 12577067]; GRHL1 (IntAct) [PMID 35013237]; GSDME (IntAct/BioGRID) [PMID 28514442, 33961781]; GSK3B (IntAct/BioGRID) [PMID 32707033]; H3-4 (IntAct/BioGRID) [PMID 30021884]; HDAC1 (BioGRID) [PMID 34709266]; HDAC6 (BioGRID) [PMID 35676659]; HERC2 (BioGRID) [PMID 29511261]; HEY1 (BioGRID) [PMID 27129302].
PLEC interacts with HIP1 (IntAct/BioGRID) [PMID 30021884]; HNRNPA1 (BioGRID) [PMID 35831314]; HNRNPL (BioGRID) [PMID 22939629]; HNRNPM (BioGRID) [PMID 35831314]; HOOK1 (BioGRID) [PMID 28718761]; HOOK3 (BioGRID) [PMID 28718761]; HRAS (IntAct) [PMID 34591642]; HSPA5 (BioGRID) [PMID 36042349]; HTT (IntAct/BioGRID) [PMID 25959826, 32814053]; IFNA2 (IntAct/BioGRID) [PMID 30021884]; INA (IntAct/BioGRID) [PMID 30021884]; IQGAP1 (IntAct/BioGRID) [PMID 26496610]; ISG15 (BioGRID) [PMID 16009940, 33024031]; ITGA4 (BioGRID) [PMID 22623428]; ITGA6 (HPRD) [PMID 12791251]; ITGB4 (IntAct/BioGRID/HPRD) [PMID 9247637, 9531560, 10525545, 11328943, 14517317, 19242489 and 1 more]; ITPR1 (IntAct/BioGRID) [PMID 30021884]; JUP (BioGRID) [PMID 22939629]; KANSL3 (IntAct) [PMID 30021884]; KAZN (IntAct/BioGRID) [PMID 30021884]; KCTD13 (IntAct/BioGRID) [PMID 19615732]; KDM1A (BioGRID) [PMID 34709266]; KEAP1 (IntAct/BioGRID) [PMID 35044719]; KHDRBS1 (IntAct/BioGRID) [PMID 30021884]; KIF14 (IntAct/BioGRID) [PMID 30021884, 31586073].
PLEC interacts with KIF20A (BioGRID) [PMID 31586073]; KIF23 (BioGRID) [PMID 31586073]; KIF3C (IntAct/BioGRID) [PMID 30021884]; KIFC1 (IntAct/BioGRID) [PMID 30021884]; KRT1 (HPRD) [PMID 16944923]; KRT10 (HPRD) [PMID 16944923]; KRT14 (IntAct/BioGRID) [PMID 30021884, 33961781]; KRT16 (BioGRID) [PMID 33961781]; KRT18 (IntAct/BioGRID) [PMID 30021884, 34079125]; KRT19 (BioGRID) [PMID 34079125]; KRT222 (BioGRID) [PMID 33961781]; KRT23 (BioGRID) [PMID 33961781]; KRT34 (BioGRID) [PMID 33961781]; KRT39 (BioGRID) [PMID 33961781]; KRT6C (IntAct/BioGRID) [PMID 30021884]; KRT78 (BioGRID) [PMID 33961781]; KRT8 (IntAct/BioGRID/HPRD) [PMID 16944923, 30021884, 34079125]; L1TD1 (IntAct) [PMID 25702638]; LAMA5 (IntAct/BioGRID) [PMID 30021884]; LATS1 (BioGRID) [PMID 35941108]; LIMA1 (IntAct/BioGRID) [PMID 26496610]; LMNB1 (HPRD) [PMID 2023931]; LRRC31 (BioGRID) [PMID 33005030]; LRRK2 (IntAct/BioGRID) [PMID 20876399, 31046837]; LUZP1 (IntAct/BioGRID) [PMID 27173435].
PLEC interacts with MAGEB4 (IntAct/BioGRID) [PMID 30021884]; MAP1A (IntAct/BioGRID) [PMID 30021884]; MAP1LC3B (IntAct) [PMID 20562859]; MAP2 (BioGRID/HPRD) [PMID 3027087]; MAPRE1 (IntAct/BioGRID) [PMID 26496610]; MAPT (IntAct) [PMID 26269332, 35063084]; MBTD1 (IntAct) [PMID 30021884]; MCM2 (BioGRID) [PMID 25963833]; MCM3AP (IntAct/BioGRID) [PMID 30021884]; MCM7 (IntAct) [PMID 23764002]; MECOM (BioGRID) [PMID 23858473]; METTL14 (IntAct/BioGRID) [PMID 29507755]; MLF1 (IntAct/BioGRID) [PMID 28514442]; MOAP1 (IntAct/BioGRID) [PMID 30021884]; MSN (HPRD) [PMID 11441066]; MTDH (BioGRID) [PMID 22199357, 22939629]; MTR (IntAct/BioGRID) [PMID 30021884]; MXRA5 (IntAct/BioGRID) [PMID 30021884]; MYBBP1A (IntAct/BioGRID) [PMID 30021884]; MYC (BioGRID) [PMID 29467282, 35013218, 36424410]; MYH9 (IntAct/BioGRID) [PMID 26496610]; MYO18A (IntAct/BioGRID) [PMID 26496610]; MYO18B (IntAct/BioGRID) [PMID 30021884]; MYO19 (IntAct/BioGRID) [PMID 26496610]; MYO9A (BioGRID) [PMID 32203420].
PLEC interacts with N4BP2 (IntAct/BioGRID) [PMID 30021884]; NCAPD3 (IntAct/BioGRID) [PMID 30021884]; NCAPG (BioGRID) [PMID 22863883]; NCAPH (BioGRID) [PMID 22863883]; NCBP1 (IntAct) [PMID 32960270]; NCBP3 (IntAct/BioGRID) [PMID 26344197, 32960270]; NEFM (IntAct/BioGRID) [PMID 28514442, 33961781, 34079125]; NEIL3 (BioGRID) [PMID 35031058]; NFE2L1 (IntAct) [PMID 35044719]; NFE2L2 (IntAct) [PMID 34591642]; NIPSNAP1 (IntAct/BioGRID) [PMID 26496610]; NMRAL1 (BioGRID) [PMID 31796584]; NOMO1 (BioGRID) [PMID 22939629]; NOS2 (BioGRID) [PMID 23438482]; NR2C2 (BioGRID) [PMID 30463901]; NSD2 (BioGRID) [PMID 24923560]; NUDCD2 (BioGRID) [PMID 32665550]; NUP50 (BioGRID) [PMID 26344197]; NUP88 (IntAct/BioGRID) [PMID 27173435]; NUPR1 (BioGRID) [PMID 32780723]; OBSL1 (BioGRID) [PMID 24711643]; OCRL (IntAct) [PMID 25107275]; OR2A4 (BioGRID) [PMID 33961781]; OR4K17 (IntAct/BioGRID) [PMID 30021884]; PAICS (BioGRID) [PMID 35831314].
PLEC interacts with PAK5 (IntAct/BioGRID) [PMID 32707033]; PAN2 (IntAct/BioGRID) [PMID 19615732, 23398456]; PAPPA (IntAct/BioGRID) [PMID 30021884]; PCBP1 (BioGRID) [PMID 35831314]; PCDH7 (BioGRID) [PMID 36762613]; PCNT (BioGRID) [PMID 34079125]; PDE4DIP (BioGRID) [PMID 29162697]; PDHA1 (IntAct/BioGRID) [PMID 29128334]; PDIA3 (BioGRID) [PMID 35831314]; PDLIM7 (IntAct/BioGRID) [PMID 26496610]; PER2 (BioGRID) [PMID 35122331]; PEX5 (IntAct/BioGRID) [PMID 30021884]; PGBD4 (IntAct/BioGRID) [PMID 30021884]; PHB1 (BioGRID) [PMID 19725029]; PHF21A (BioGRID) [PMID 34709266]; PHF8 (IntAct/BioGRID) [PMID 26496610]; PHLPP1 (BioGRID) [PMID 33397691]; PIAS1 (BioGRID) [PMID 34537242]; PIH1D1 (BioGRID) [PMID 28515276]; PIK3CA (IntAct) [PMID 34591642]; PINK1 (BioGRID) [PMID 31300519]; PLCD1 (IntAct/BioGRID) [PMID 30021884]; PLEKHA4 (BioGRID) [PMID 31091453]; PLEKHA5 (IntAct/BioGRID) [PMID 20936779]; PLOD1 (BioGRID) [PMID 35831314].
PLEC interacts with PLS3 (BioGRID) [PMID 35831314]; POC5 (IntAct) [PMID 30845169]; PPIP5K2 (IntAct/BioGRID) [PMID 27173435]; PPP1CB (IntAct/BioGRID) [PMID 26496610]; PPP1CC (BioGRID) [PMID 30344098]; PPP1R15A (IntAct/BioGRID) [PMID 30021884]; PPP1R3B (IntAct) [PMID 23414517]; PPP2R2B (BioGRID) [PMID 33961781]; PPT1 (BioGRID) [PMID 26217791]; PRC1 (BioGRID) [PMID 31586073]; PRKCD (HPRD) [PMID 14966116]; PRKCH (IntAct/BioGRID) [PMID 30021884]; PRKD1 (IntAct/BioGRID) [PMID 31980649]; PRKN (BioGRID) [PMID 35256949, 35509820]; PRMT1 (BioGRID) [PMID 34728620]; PRMT5 (IntAct/BioGRID) [PMID 30021884]; PRPF8 (BioGRID) [PMID 28515276]; PRPH (BioGRID) [PMID 34079125]; PSMD14 (BioGRID) [PMID 30745168]; PSMD3 (IntAct) [PMID 30021884]; PSME3 (BioGRID) [PMID 29934401]; PTBP3 (IntAct) [PMID 22575643]; PTDSS1 (BioGRID) [PMID 33961781]; PTEN (BioGRID) [PMID 26561776]; PTPRR (IntAct/BioGRID) [PMID 31980649].
PLEC interacts with QARS1 (BioGRID) [PMID 26344197]; QSER1 (IntAct/BioGRID) [PMID 27173435]; R3HDML (IntAct/BioGRID) [PMID 30021884]; RABEP1 (BioGRID) [PMID 22863883]; RACK1 (HPRD) [PMID 14966116]; RAF1 (BioGRID) [PMID 36244648]; RAPGEF2 (BioGRID) [PMID 25332235]; RAPGEF5 (IntAct/BioGRID) [PMID 28514442, 33961781]; RBM6 (IntAct/BioGRID) [PMID 30021884]; RCOR1 (BioGRID) [PMID 34709266]; RECQL4 (IntAct/BioGRID) [PMID 30021884]; RIN3 (IntAct/BioGRID) [PMID 32552912]; RNF113A (BioGRID) [PMID 35819319]; RNF38 (BioGRID) [PMID 35568845]; RNF4 (BioGRID) [PMID 29180619]; ROR1 (IntAct/BioGRID) [PMID 30021884]; RRBP1 (IntAct/BioGRID) [PMID 30021884]; RSPH1 (IntAct) [PMID 35914814]; RSRC2 (IntAct/BioGRID) [PMID 30021884]; SBDS (IntAct/BioGRID) [PMID 30021884]; SCG2 (IntAct/BioGRID) [PMID 30021884]; SDCCAG8 (IntAct) [PMID 27224062]; SEC24B (IntAct/BioGRID) [PMID 27173435]; SERPINA5 (IntAct) [PMID 24388360]; SFN (IntAct/BioGRID) [PMID 17361185, 36931259].
PLEC interacts with SH3BP1 (BioGRID) [PMID 32203420]; SHC1 (HPRD) [PMID 12577067]; SIRT7 (BioGRID) [PMID 22586326]; SKI (BioGRID) [PMID 25670202]; SLC25A25 (IntAct/BioGRID) [PMID 30021884]; SLTM (BioGRID) [PMID 22939629]; SMAD9 (IntAct/BioGRID/HPRD) [PMID 15231748]; SMC2 (BioGRID) [PMID 22863883]; SMC3 (BioGRID) [PMID 31010829]; SMC4 (BioGRID) [PMID 22863883]; SNAPIN (IntAct/BioGRID) [PMID 23414517]; SNUPN (IntAct/BioGRID) [PMID 30021884]; SNW1 (IntAct/BioGRID) [PMID 20467437]; SOCS6 (IntAct/BioGRID) [PMID 26186194, 28514442]; SOSTDC1 (BioGRID) [PMID 32801337]; SOX2 (IntAct) [PMID 34591642]; SP1 (BioGRID) [PMID 22266860]; SPATC1L (IntAct) [PMID 35914814]; SPDL1 (BioGRID) [PMID 30258100]; SPOP (BioGRID) [PMID 32905556]; SPTA1 (BioGRID/HPRD) [PMID 3027087]; SPTAN1 (BioGRID/HPRD) [PMID 3027087, 11441066, 16944923]; SQSTM1 (IntAct) [PMID 20562859]; SRRM2 (BioGRID) [PMID 16159877]; SSX6P (IntAct/BioGRID) [PMID 30021884].
PLEC interacts with STAT1 (IntAct) [PMID 26966684]; STAT6 (IntAct/BioGRID) [PMID 30021884]; STAU1 (BioGRID) [PMID 36232890]; STIP1 (BioGRID) [PMID 33239621]; STX17 (BioGRID) [PMID 33961781]; SUMO2 (BioGRID) [PMID 32786267]; SUZ12 (BioGRID) [PMID 24457600]; SYDE2 (IntAct/BioGRID) [PMID 32203420]; SYNE3 (BioGRID) [PMID 34079125]; SYNPO (IntAct/BioGRID) [PMID 26496610]; TAC1 (IntAct/BioGRID) [PMID 30021884]; TAF15 (IntAct) [PMID 22240165]; TANK (IntAct/BioGRID) [PMID 30561431]; TBCK (IntAct/BioGRID) [PMID 32707033]; TDRKH (IntAct/BioGRID) [PMID 24981860]; TES (BioGRID) [PMID 28378594]; TET2 (BioGRID) [PMID 29735542]; TFDP3 (IntAct/BioGRID) [PMID 26186194, 28514442]; THRAP3 (IntAct/BioGRID) [PMID 30021884]; TIFAB (IntAct) [PMID 32101751]; TJP1 (IntAct/BioGRID/HPRD) [PMID 16944923]; TKT (IntAct/BioGRID) [PMID 28514442]; TMIGD1 (IntAct/BioGRID) [PMID 30021884]; TNF (BioGRID) [PMID 27545878]; TOP3B (BioGRID) [PMID 35748872].
PLEC interacts with TP53BP2 (IntAct/BioGRID) [PMID 30021884]; TRA2A (BioGRID) [PMID 22939629]; TRAF2 (IntAct/BioGRID) [PMID 30561431]; TRAPPC5 (IntAct/BioGRID) [PMID 30021884]; TRIM21 (BioGRID) [PMID 32051585]; TRIM37 (BioGRID) [PMID 33194618]; TRIM67 (BioGRID) [PMID 36215168]; TRPS1 (IntAct/BioGRID) [PMID 30021884]; TSC22D1 (IntAct) [PMID 17353931]; TSGA10 (BioGRID) [PMID 20797700]; TUBA1A (IntAct) [PMID 27291054]; TUBA1C (HPRD) [PMID 16944923]; TUBB (HPRD) [PMID 16944923]; TUBB3 (IntAct) [PMID 27291054]; TUBB4A (HPRD) [PMID 16944923]; UBC (BioGRID) [PMID 28190767]; UBE2D2 (IntAct/BioGRID) [PMID 27173435]; UQCRC1 (BioGRID) [PMID 22939629]; URB2 (IntAct/BioGRID) [PMID 30021884]; URGCP (IntAct/BioGRID) [PMID 27173435]; USP20 (IntAct/BioGRID) [PMID 19615732]; USP53 (BioGRID) [PMID 35654790]; USP7 (BioGRID) [PMID 36243803]; UTP11 (IntAct/BioGRID) [PMID 30021884]; VAV1 (IntAct/BioGRID) [PMID 32203420].
PLEC interacts with VCAM1 (IntAct/BioGRID) [PMID 19738201, 22623428]; VCP (BioGRID) [PMID 23383273]; VIM (BioGRID/HPRD) [PMID 3027087, 11441066, 16944923, 34079125]; VIRMA (BioGRID) [PMID 29507755]; WARS1 (BioGRID) [PMID 35831314]; WDR5 (BioGRID) [PMID 33022573]; WDR76 (BioGRID) [PMID 31353912]; WEE2-AS1 (BioGRID) [PMID 36123327]; WNK1 (IntAct/BioGRID) [PMID 27173435, 30021884]; YAP1 (BioGRID) [PMID 26933062]; YWHAH (IntAct/BioGRID) [PMID 36931259]; YWHAQ (IntAct/BioGRID) [PMID 36931259]; YWHAZ (IntAct/BioGRID) [PMID 36931259]; ZBTB18 (IntAct) [PMID 35800763]; ZDHHC5 (IntAct) [PMID 31402609]; ZNF451 (IntAct/BioGRID) [PMID 30021884]; ZNF721 (IntAct/BioGRID) [PMID 30021884]; ZRANB1 (BioGRID) [PMID 35944360].